microRNA: hsa-miR-29a-3p (part 1 of 3)
Species: Homo sapiens
Database: DIANA-TarBase v9

Targets supported by CLASH, HITS-CLIP (2):
RRAGC, SARS1

Targets supported by CLASH, HITS-CLIP, PAR-CLIP, qCLASH (6):
- DIAPH1 (diaphanous related formin 1)
- HMGA2 (high mobility group AT-hook 2)
- P3H1 (prolyl 3-hydroxylase 1)
- F11R (F11 receptor)
- TOP1 (DNA topoisomerase I)
- SEC11A (SEC11 homolog A, signal peptidase complex subunit)

Targets supported by CLASH, HITS-CLIP, qCLASH (2):
CTC1, ANKS1A

Targets supported by CLASH, PAR-CLIP (1):
- OAZ1 (ornithine decarboxylase antizyme 1)

Targets supported by CLASH, PAR-CLIP, qCLASH (1):
- AKAP12 (A-kinase anchoring protein 12)

Targets supported by CLASH, qCLASH (1):
- MT-CYB (mitochondrially encoded cytochrome b)

Targets supported by Chimeric fragments (9):
ENOPH1, GINS3, HINT1, KRR1, NFE2L2, RWDD1, ZNF134, ZNF224, ZNF280B

Targets supported by Chimeric fragments, HITS-CLIP (7):
CDK13, PRDX1, ID3, SRRD, B3GNT2, STK38, RFX7

Targets supported by Chimeric fragments, HITS-CLIP, Luciferase Reporter Assay, Microarrays, PAR-CLIP, qCLASH (1):
- TET3 (tet methylcytosine dioxygenase 3)

Targets supported by Chimeric fragments, HITS-CLIP, Luciferase Reporter Assay, PAR-CLIP (1):
- MCL1 (MCL1 apoptosis regulator, BCL2 family member)

Targets supported by Chimeric fragments, HITS-CLIP, Luciferase Reporter Assay, PAR-CLIP, qCLASH (1):
CCNT2

Targets supported by Chimeric fragments, HITS-CLIP, PAR-CLIP (17):
ROBO1, SERINC3, CBLL1, MIDEAS, SMIM13, PIK3R1, MORF4L2, EP300, RNF19A, KIF5A, KLHL15, DNAJA1, DUSP2, MORF4L1, KCTD15, CCT8, KDM6B

Targets supported by Chimeric fragments, HITS-CLIP, PAR-CLIP, qCLASH (10):
- SNIP1 (Smad nuclear interacting protein 1)
- IREB2 (iron responsive element binding protein 2)
- CDC23 (cell division cycle 23)
- VTA1 (vesicle trafficking 1)
- RNF139 (ring finger protein 139)
- C2orf68 (chromosome 2 open reading frame 68)
- FUBP1 (far upstream element binding protein 1)
- CCNA2 (cyclin A2)
- RNF138 (ring finger protein 138)
- MDM2 (MDM2 proto-oncogene)

Targets supported by Chimeric fragments, HITS-CLIP, qCLASH (3):
- DCAF12 (DDB1 and CUL4 associated factor 12)
- SMARCA5 (SNF2 related chromatin remodeling ATPase 5)
- ZBTB41 (zinc finger and BTB domain containing 41)

Targets supported by Chimeric fragments, PAR-CLIP (4):
CHMP7 H3-3B REST SAMD9L

Targets supported by Chimeric fragments, PAR-CLIP, qCLASH (1):
UAP1L1

Targets supported by Chimeric fragments, qCLASH (1):
B4GALT5

Targets supported by HITS-CLIP (3222):
AAK1, AAMP, AASDHPPT, ABAT, ABCA1, ABCB10, ABCB7, ABCB8, ABCB9, ABCC10, ABCF2, ABCF2-H2BK1, ABHD12, ABHD14A, ABHD16A, ABHD17B, ABHD18, ABLIM1, ABR, ABT1, AC132217.2, ACADVL, ACAN, ACBD6, ACER3,
ACIN1, ACKR1, ACKR3, ACO1, ACOT11, ACOX1, ACP2, ACP3, ACSL4, ACSL5, ACSL6, ACTL6A, ACTN2, ACTR10, ACTR1A, ACTR1B, ACTR3B, ACTR5, ACVR1, ACVR1B, ACVR1C, ADA2, ADAM17, ADAM22, ADAMTS1,
ADAMTS19, ADAMTS4, ADAMTS6, ADAMTS7, ADAMTS8, ADCK1, ADCK5, ADCY1, ADCY3, ADCY5, ADD3, ADGRB3, ADGRE5, ADGRF5, ADGRG6, ADGRL3, ADGRV1, ADHFE1, ADI1, ADO, ADORA2B, ADPGK, ADPRS, ADRA1B, ADRA2A,
AFAP1, AFAP1L2, AFDN, AFF2, AFF4, AFP, AFTPH, AGAP2, AGFG1, AGL, AGO3, AGO4, AGPAT5, AGT, AGTRAP, AHCYL2, AIFM3, AJUBA, AK4, AKAP13, AKAP8L, AKAP9, AKIRIN1, AL590560.2, ALCAM,
ALDH16A1, ALDH3B2, ALDH9A1, ALDOA, ALDOC, ALG10, ALKBH6, AMER2, AMOT, AMOTL1, AMPD2, AMPH, AMY2B, ANAPC10, ANAPC16, ANAPC7, ANGEL1, ANGPT2, ANK1, ANK2, ANK3, ANKHD1, ANKIB1, ANKMY2, ANKRD16,
ANKRD49, ANKRD50, ANKRD63, ANO10, ANO4, ANP32A, ANPEP, ANXA11, ANXA2, ANXA3, AP1B1, AP1G1, AP1S1, AP2A1, AP2A2, AP3B1, AP3M1, AP3S1, AP3S2, AP4B1, AP5S1, APAF1, APBB2, APBB3, APCDD1,
APEH, APLNR, APLP1, APMAP, AQP1, AQP4, AR, ARAP1, ARAP2, ARAP3, ARF6, ARFIP1, ARHGAP1, ARHGAP11A-SCG5, ARHGAP17, ARHGAP18, ARHGAP19-SLIT1, ARHGAP26, ARHGAP32, ARHGAP35, ARHGAP44, ARHGAP5, ARHGAP8, ARHGDIG, ARHGEF1,
ARHGEF10, ARHGEF28, ARHGEF39, ARID1B, ARID2, ARID4A, ARIH2, ARK2C, ARK2N, ARL13B, ARL15, ARL2, ARL3, ARL4A, ARL4D, ARL5A, ARL6IP5, ARL6IP6, ARLN, ARMC8, ARMC9, ARMCX1, ARMCX3, ARMCX5, ARPC1A,
ARPC1B, ARPC2, ARPC5L, ARPIN-AP3S2, ARSA, ARSB, ARSK, ASB1, ASB7, ASB8, ASCC1, ASF1A, ASNSD1, ASPSCR1, ASRGL1, ASTN1, ASTN2, ASXL3, ATF2, ATG7, ATG9A, ATL1, ATM, ATMIN, ATOX1,
ATP13A2, ATP1A2, ATP1A3, ATP1B4, ATP2B2, ATP2B3, ATP2C1, ATP5F1A, ATP5F1D, ATP5PB, ATP5PF, ATP6AP2, ATP6V0A1, ATP6V0A2, ATP6V1C1, ATP6V1E1, ATP6V1G2, ATP7B, ATP8A1, ATP8A2, ATP8B1, ATP8B3, ATP9A, ATPAF1, ATRAID,
ATRIP, ATRX, ATXN10, ATXN7, AURKA, AVL9, B4GALNT1, B4GAT1, BAALC, BACH2, BAG2, BAK1, BANF1, BANP, BAZ2B, BBIP1, BBS10, BBS12, BCAR3, BCAS2, BCHE, BCKDHA, BCKDK, BCL10, BCL2L13,
BCL9, BCLAF1, BDH1, BECN1, BEND5, BGN, BICD1, BICRAL, BID, BIRC3, BIVM-ERCC5, BKGD, BLACAT1, BLOC1S5-TXNDC5, BLTP1, BLTP3B, BLVRB, BMERB1, BMP2K, BMP7, BMPER, BMS1, BNC1, BNIP3L, BOC,
BOD1, BPTF, BRAF, BRCC3, BRD2, BRD8, BRINP2, BRPF1, BSN, BTAF1, BTBD1, BTBD3, BTBD8, BTBD9, BUB1B, BUD13, BZW1, BZW2, C1orf122, C1orf216, C1QA, C1QL3, C22orf39, C3, C3orf18,
C3orf70, C3orf80, C4A, C4B, C4orf46, C5orf15, C5orf22, C6orf132, C6orf62, C8orf44-SGK3, C8orf82, CA12, CA2, CA6, CABIN1, CABLES1, CACHD1, CACNA1A, CACNA1B, CACNA1C, CACNA1H, CACNA2D3, CACNB1, CACNG2, CACNG4,
CADM3, CADPS, CADPS2, CALCOCO2, CALM1, CALR, CALU, CAMK1D, CAMK2G, CAMK2N1, CAMKK2, CAMKV, CAMSAP3, CAMTA1, CANX, CAP1, CAP2, CAPN1, CAPN11, CAPN5, CARD19, CARNMT1, CARNS1, CARTPT, CASD1,
CASKIN1, CASKIN2, CASP9, CAT, CAV1, CAVIN3, CBFA2T3, CBLB, CBX4, CCDC134, CCDC146, CCDC154, CCDC159, CCDC184, CCDC186, CCDC25, CCDC32, CCDC50, CCDC71L, CCDC90B, CCDC92B, CCDC97, CCK, CCNE2, CCNK,
CCNT1, CCNY, CCPG1, CCSER1, CCSER2, CD14, CD200, CD2AP, CD36, CD47, CD55, CD68, CD69, CD93, CDAN1, CDC27, CDC37L1, CDC40, CDC42BPG, CDC42SE2, CDC45, CDC5L, CDCA7L, CDCP1, CDH1,
CDH11, CDH20, CDH4, CDH5, CDH8, CDK17, CDK2AP1, CDK4, CDK5R2, CDK5RAP3, CDKL5, CDS1, CDS2, CDT1, CDYL2, CEACAM6, CECR2, CEL, CELA2A, CELA3A, CELA3B, CELF4, CELF5, CELSR1, CELSR3,
CEMIP, CENPB, CENPK, CEP250, CEP290, CEP295, CEP41, CEP43, CEP78, CEP97, CERS6, CES4A, CFAP20, CFAP263, CFAP43, CFAP91, CFB, CFDP1, CFH, CFLAR, CGN, CHCHD2, CHD2, CHD5, CHD6,
CHD7, CHD9, CHDH, CHMP3, CHMP4B, CHMP5, CHPT1, CHRDL1, CHRM3, CHRNB1, CHRNB2, CHST10, CHST11, CHST12, CHST2, CHST5, CHTF18, CHUK, CIAO3, CIDEB, CILK1, CIPC, CISD2, CLCN2, CLCN4,
CLCN6, CLCN7, CLDN5, CLDN7, CLIC4, CLK1, CLMN, CLMP, CLN3, CLOCK, CLPTM1L, CLSTN1, CLSTN2, CLTCL1, CLVS2, CMAS, CNDP1, CNDP2, CNN3, CNNM1, CNOT11, CNOT2, CNOT3, CNOT6L, CNR1,
CNST, CNTFR, CNTN1, CNTN2, CNTN3, CNTNAP4, COBLL1, COG2, COG3, COG4, COG7, COL12A1, COL15A1, COL16A1, COL17A1, COL21A1, COL25A1, COL26A1, COL2A1, COL4A4, COL4A6, COL5A1, COL5A3, COL6A2, COL6A3,
COL8A1, COPS2, COPS7A, CORO1A, CORO1C, CORO2B, COX11, COX6B1, CPEB1, CPLX2, CPM, CRACD, CRBN, CREB1, CREB3L4, CREB5, CRELD1, CRIPT, CRISPLD1, CRTC2, CRTC3, CRYBG3, CRYM, CSE1L, CSF3,
CSGALNACT2, CSK, CSMD1, CSNK1A1, CSNK1G2, CSNK2B, CSPP1, CSRNP3, CST3, CSTF1, CSTF2, CTDP1, CTH, CTNNAL1, CTNND2, CTNS, CTSC, CTSF, CTSL, CTSO, CTSS, CTTNBP2NL, CUBN, CUEDC1, CUL1,
CUL3, CUL4A, CUL7, CUX2, CWC22, CWC27, CWF19L2, CYBRD1, CYFIP1, CYP1A1, CYP1B1, CYP26B1, CYP7B1, CYRIA, CYRIB, CYTH3, CZIB, DAAM1, DAAM2, DAG1, DAGLA, DAGLB, DAP, DARS2, DAXX,
DCAF10, DCAF4, DCBLD1, DCHS1, DCN, DCP1B, DCTPP1, DCUN1D1, DCUN1D3, DCX, DDR2, DDX19A, DDX42, DDX50, DEDD2, DEGS1, DELE1, DENND1A, DENND2C, DENND3, DENND4C, DEPDC1B, DEPTOR, DERPC, DFFB,
DGKI, DGKZ, DGUOK, DHCR7, DHRS13, DHRS3, DHRS4, DHRS4L2, DHRS7, DHX32, DHX36, DHX37, DHX57, DIABLO, DIAPH2, DIPK1B, DIRAS3, DIS3, DIS3L2, DIXDC1, DKK1, DLC1, DLG2, DLG3, DLGAP1,
DLGAP2, DLGAP4, DLX5, DMPK, DMXL1, DMXL2, DNA2, DNAAF5, DNAAF9, DNAH5, DNAJB5, DNAJC1, DNAJC11, DNAJC13, DNAJC14, DNAJC15, DNAJC16, DNAJC17, DNAJC6, DNASE1L1, DNM1L, DNPEP, DNTTIP1, DNTTIP2, DOCK10,
DOCK11, DOCK4, DOCK5, DOCK9, DOK5, DOK6, DONSON, DOP1B, DPAGT1, DPH7, DPP6, DPP9, DPY19L4, DPYD, DPYSL3, DPYSL5, DQX1, DR1, DRG2, DROSHA, DSCAML1, DSCC1, DSTYK, DTD1, DTD2,
DTNA, DTX2, DTX4, DUSP10, DUSP16, DUSP22, DUSP6, DXO, DYM, DYNLT2B, DYSF, DZIP3, EARS2, ECI1, ECSIT, EDARADD, EDEM1, EDEM2, EDEM3, EDF1, EED, EEF1A1, EEF1AKMT3, EEF1AKMT4, EEF1AKMT4-ECE2,
EEF2KMT, EEIG1, EFCAB11, EFHD2, EFL1, EFNA2, EFNB3, EFTUD2, EGFL7, EGR3, EHBP1, EHD3, EHF, EID1, EIF1AY, EIF2AK4, EIF2B1, EIF2B2, EIF3M, EIF4A1, EIF4B, EIF4ENIF1, EIF4G3, EIF5A2, EIF5B,
EIPR1, ELAC2, ELAVL2, ELAVL3, ELOVL4, ELOVL5, ELP1, ELP2, EMB, EMC1, EMILIN2, EMILIN3, EML1, EML4, EMP1, ENAH, ENDOG, ENHO, ENO2, ENPP2, ENPP4, ENPP5, ENSG00000125695, ENSG00000198211, ENSG00000244255,
ENSG00000250264, ENSG00000250349, ENSG00000250424, ENSG00000250644, ENSG00000255330, ENSG00000256206, ENSG00000256646, ENSG00000256861, ENSG00000257921, ENSG00000258465, ENSG00000260092, ENSG00000260170, ENSG00000260342, ENSG00000260537, ENSG00000260643, ENSG00000260836, ENSG00000261147, ENSG00000261582, ENSG00000261832, ENSG00000262302, ENSG00000262526, ENSG00000263020, ENSG00000264058, ENSG00000264324, ENSG00000267561,
ENSG00000267699, ENSG00000268083, ENSG00000268173, ENSG00000268279, ENSG00000268400, ENSG00000268643, ENSG00000269403, ENSG00000270149, ENSG00000272741, ENSG00000272772, ENSG00000275674, ENSG00000281938, ENSG00000282034, ENSG00000282218, ENSG00000283228, ENSG00000283563, ENSG00000283580, ENSG00000283761, ENSG00000284292, ENSG00000284512, ENSG00000284820, ENSG00000284952, ENSG00000285130, ENSG00000285330, ENSG00000285505,
ENSG00000285542, ENSG00000285713, ENSG00000285779, ENSG00000285791, ENSG00000285827, ENSG00000285854, ENSG00000285897, ENSG00000285901, ENSG00000285932, ENSG00000285982, ENSG00000286165, ENSG00000286185, ENSG00000286231, ENSG00000286235, ENSG00000287725, ENSG00000288637, ENSG00000288640, ENSG00000288643, ENSG00000288674, ENSG00000288683, ENSG00000288684, ENSG00000289517, ENSG00000289685, ENSG00000289690, ENSG00000289694,
ENSG00000289695, ENSG00000289697, ENSG00000289700, ENSG00000289720, ENSG00000290146, ENSG00000290315, ENTREP3, ENY2, EOMES, EP400, EPAS1, EPB41, EPB41L3, EPB41L4A, EPB41L4B, EPC1, EPC2, EPHA3, EPHA4, EPHA5, EPHA7, EPHB2, EPHB6, EPOR, EPS15,
ERBB3, ERBB4, ERC1, ERCC3, ERCC5, ERGIC1, ERI2, ERMN, ERMP1, ESCO1, ESPL1, ETFB, ETFDH, ETNK2, ETS1, ETV5, ETV6, EVI5, EVL, EXD2, EXOC1, EXOC2, EXOC3, EXOC5, EXOC8,
EXOSC2, EXPH5, EXTL2, EXTL3, FAABTP, FADD, FADS1, FAHD2A, FAM107A, FAM120C, FAM124A, FAM135B, FAM149B1, FAM171B, FAM174A, FAM193A, FAM193B, FAM199X, FAM217B, FAM219B, FAM220A, FAM222B, FAM234A, FAM241B, FAM3C,
FAM8A1, FANCA, FANCI, FAR1, FARP1, FASTKD2, FASTKD5, FAT3, FAT4, FAXC, FBH1, FBLN2, FBP1, FBXL12, FBXL14, FBXL16, FBXO11, FBXO16, FBXO2, FBXO33, FBXO41, FBXO42, FBXO44, FBXO45, FBXO9,
FBXW11, FBXW2, FBXW5, FCHO1, FCHO2, FEM1A, FEM1C, FGF13, FGF14, FGF9, FGFR1, FGFR3, FGFRL1, FGGY, FHIP1A, FHIP2A, FHIP2B, FHL1, FHOD3, FIP1L1, FITM2, FKBP15, FLAD1, FLII, FLRT1,
FLRT2, FMN1, FMNL2, FMNL3, FN3K, FNBP1L, FNDC1, FNDC10, FNDC3A, FNDC3B, FNDC5, FOCAD, FOLH1, FOS, FOXA1, FOXJ3, FOXN2, FOXO1, FOXO3B, FOXP1, FPGT-TNNI3K, FREM3, FRMD6, FRY, FSTL3,
FSTL5, FUT9, FXYD6, FXYD6-FXYD2, FYCO1, FZD1, FZD10, FZD3, FZD4, FZR1, G0S2, G2E3, G3BP1, GAA, GAB1, GABARAP, GABBR2, GABRA1, GABRA2, GABRA4, GABRB1, GABRB3, GABRG2, GAD1, GAD2,
GADD45A, GALNT11, GALNT13, GALNT17, GALNT2, GALNT3, GALNT7, GAP43, GARRE1, GARS1, GART, GAS7, GATA2, GATA6, GATAD1, GATAD2B, GATB, GATC, GBA2, GBE1, GBF1, GCA, GCC2, GCH1, GCOM1,
GDA, GDAP1, GDAP1L1, GDAP2, GEM, GET1, GET1-SH3BGR, GFOD1, GFRA2, GGA2, GGCX, GGNBP2, GGT5, GIGYF2, GIT1, GJB2, GLB1, GLCCI1, GLCE, GLG1, GLI2, GLIPR2, GLMP, GLP2R, GLRA3,
GLUD2, GLUL, GMCL1, GMPPA, GMPS, GNA14, GNAI1, GNAO1, GNAQ, GNE, GNG12, GNG4, GNL1, GNL3L, GNPDA2, GNPNAT1, GOLM2, GOLPH3, GOLT1B, GORASP2, GOT1, GOT2, GP2, GPATCH11, GPBP1L1,
GPC1, GPD1, GPD1L, GPD2, GPHN, GPM6A, GPM6B, GPN1, GPR135, GPR137B, GPR139, GPR146, GPR153, GPR155, GPR156, GPR157, GPR158, GPR162, GPR17, GPR176, GPR26, GPR27, GPR37L1, GPR63, GPR68,
GPR85, GPRASP1, GPRASP2, GPRC5B, GPSM2, GPT2, GRB10, GREB1, GREB1L, GRHL1, GRIK4, GRIN1, GRIN2B, GRK4, GRM1, GRM5, GRM7, GRN, GSKIP, GSN, GSPT2, GSS, GTF2H1, GTF3C2, GTPBP10,
GUCD1, GUK1, GUSB, GXYLT1, GXYLT2, GZF1, H1-1, H1-3, H2AX, H2AZ2, H2BC18, H2BC21, H3C10, H3C13, H3C2, H3C3, H3C4, H3C7, H3C8, H4C1, H4C5, H4C9, H6PD, HACE1, HACL1,
HADH, HADHB, HAL, HAPLN4, HAS2, HASPIN, HBB, HCN1, HCRTR2, HDAC10, HDAC4, HDAC6, HDGFL2, HECTD2, HECW1, HECW2, HEG1, HEPACAM, HEPH, HERC3, HERPUD1, HEXD, HGF, HHAT, HHATL,
HHIPL1, HHLA2, HID1, HIF1AN, HIGD1A, HIKESHI, HIPK3, HIRA, HIRIP3, HIVEP1, HLA-DPB1, HLA-DRB1, HLA-DRB5, HLA-E, HMBOX1, HMCN2, HMGB1, HMGB3, HMGCLL1, HNRNPD, HNRNPF, HNRNPH3, HNRNPL, HNRNPR, HOXB13,
HOXC11, HOXC13, HPS5, HPS6, HRH2, HS3ST5, HSBP1L1, HSF4, HSPA2, HSPA4L, HSPD1, HSPE1-MOB4, HTR1B, HTR5A, HTT, HYCC2, HYOU1, IBTK, ICAM1, ID4, IDE, IDH2, IDH3B, IER5, IFFO2,
IFI16, IFIT1, IFRD1, IFRD2, IFT172, IFT52, IFT70B, IGF2, IGF2BP3, IGF2R, IGFALS, IGFBP5, IGFBP7, IGSF11, IGSF3, IGSF8, IGSF9B, IKBKE, IL13RA1, IL24, IL6, IL6R, IL6ST, IMP3, IMPA1,
INAVA, INF2, ING2, INPP5A, INPP5D, INS-IGF2, INSM1, INSR, INTS10, INTS3, INTS6L, IPCEF1, IPMK, IPO11, IPO5, IQCB1, IQGAP1, IQGAP2, IRX5, ISCU, ISL1, ISY1, ISY1-RAB43, ISYNA1, ITCH,
ITFG1, ITGA4, ITGA7, ITGAE, ITGAV, ITGB2, ITGB8, ITIH3, ITIH5, ITM2B, ITPK1, ITPR1, ITPR2, ITPRIPL2, ITSN1, IVD, IVNS1ABP, JADE1, JAKMIP2, JKAMP, JUND, KANK2, KANSL1, KANSL2, KAT2B,
KATNAL1, KATNB1, KBTBD11-OT1, KBTBD3, KBTBD4, KBTBD8, KCNA1, KCNA3, KCNAB1, KCNAB2, KCNC2, KCND3, KCNMA1, KCNMB4, KCNN2, KCNN3, KCNQ2, KCNQ3, KCNQ4, KCNS1, KCNT1, KCNV1, KCTD17, KCTD8, KDM4A,
KDM4D, KDM7A, KDR, KDSR, KHDRBS3, KHK, KIAA0232, KIAA0319L, KIAA0408, KIAA0513, KIAA0825, KIAA1191, KIAA1549L, KIF11, KIF13B, KIF18A, KIF1A, KIF1C, KIF21B, KIF26A, KIF26B, KIF4A, KIF5B, KIF5C, KIFAP3,
KIRREL3, KIT, KLC2, KLC4, KLF11, KLF12, KLF3, KLF7, KLHDC1, KLHL12, KLHL18, KLHL27, KLHL3, KLHL36, KLHL4, KLHL5, KLHL7, KLHL9, KNDC1, KNTC1, KPNA1, KPNA4, KPNA5, KRT1, KRT10,
KRT17, KRT18, KSR2, KYAT3, L1CAM, LACTB, LAGE3, LAMA2, LAMP5, LAMTOR2, LANCL3, LAPTM4A, LARGE2, LARP1B, LARS1, LARS2, LAS1L, LATS1, LCA5, LCMT1, LCORL, LCP2, LDLRAD4, LEMD3, LEPR,
LETMD1, LGMN, LGR4, LHFPL2, LHFPL4, LHFPL6, LIFR, LIMS2, LLPH, LMAN1, LMBRD2, LMF2, LMO7, LMTK1, LMTK2, LNPK, LOC128071545, LOC128092246, LOC128125816, LONP2, LONRF2, LOXL3, LOXL4, LPAR1, LPCAT3,
LPGAT1, LPIN1, LPP, LRFN2, LRP1, LRP12, LRP1B, LRP4, LRPPRC, LRRC1, LRRC38, LRRC4C, LRRC7, LRRC73, LRRC8B, LRRN2, LRRTM1, LRTM2, LSM14B, LSS, LTB4R, LTBP1, LTBR, LTN1, LUC7L,
LUM, LUZP1, LYSMD2, LYSMD3, LYST, LZTR1, LZTS3, M1AP, MAB21L1, MACROH2A1, MAD2L1, MAD2L2, MADD, MAEA, MAG, MAGED1, MAGED2, MAGEE1, MAGI1, MAGI3, MAGT1, MAL, MAML2, MAMLD1, MAN1A2,
MAN2A1, MAN2C1, MAP1A, MAP1LC3B, MAP2, MAP2K1, MAP2K4, MAP3K1, MAP3K12, MAP3K2, MAP3K5, MAP3K7, MAP4K2, MAP4K3, MAP6, MAP7D1, MAP9, MAPK7, MAPK8, MAPK8IP2, MAPK8IP3, MAPK9, MAPRE1, MAPRE3, MAPT,
MARCHF1, MARCHF5, MARCHF7, MARK1, MAT1A, MATR3, MBD5, MBOAT2, MBTD1, MCC, MCCC1, MCFD2, MCM3, MCM6, MCM8, MCRS1, MCU, ME1, ME2, MECOM, MED12L, MED14, MED6, MED8, MEF2C,
MEGF10, MELK, MEPCE, METAP1, METTL16, METTL2B, METTL4, METTL5, METTL9, MFGE8, MFHAS1, MFSD6, MFSD8, MGA, MGAT3, MGAT4A, MGAT5B, MGRN1, MGST3, MIA3, MICAL2, MICOS10-NBL1, MICU1, MID1IP1, MIEF1,
MIEN1, MIER3, MIGA1, MINAR1, MINDY2, MIPEP, MISO1, MKKS, MKLN1, MLH1, MLIP, MLLT10, MLLT11, MLPH, MMAA, MMP17, MMS22L, MMUT, MOB4, MOBP, MOCOS, MOCS2, MOCS3, MOG, MON2,
MORC2, MORN1, MOXD1, MPC2, MPEG1, MPHOSPH8, MPPE1, MPPED1, MRE11, MRFAP1L1, MRNIP, MROH1, MRPL14, MRPL15, MRPL20, MRPL23, MRPL27, MRPL43, MRPL57, MRPS18B, MRPS25, MRPS31, MRPS5, MRPS7, MSANTD3-TMEFF1,
MSH2, MSL2, MTA1, MTA3, MTCL3, MTFR1L, MTHFD1L, MTHFR, MTIF2, MTMR1, MTMR3, MTMR6, MTMR9, MTR, MTRFR, MTSS1, MTURN, MTUS1, MTX3, MUC16, MUC5AC, MVB12B, MVP, MX1, MX2,
MYB, MYBBP1A, MYBPC3, MYCBP2, MYCL, MYEF2, MYL12A, MYL4, MYLIP, MYO10, MYO18B, MYO19, MYO1F, MYO5B, MYO6, MYOF, MYOM1, MYOM2, MYOZ2, MYZAP, N4BP2, NAA15, NAA16, NAA25, NAALAD2,
NAB1, NALCN, NAMPT, NAP1L1, NAP1L2, NAPB, NAPG, NAT10, NAT14, NAT9, NAXE, NBDY, NBEAL1, NBEAL2, NBL1, NBN, NBPF19, NBR1, NCALD, NCAM2, NCAN, NCAPG2, NCBP1, NCBP3, NCKAP5,
NCKIPSD, NCOA1, NCOA2, NCOA5, NCOA7, NCOR1, NDC80, NDEL1, NDN, NDOR1, NDRG2, NDRG3, NDRG4, NDUFA12, NDUFA6, NDUFAF3, NDUFB1, NECAB1, NECTIN3, NEDD1, NEDD8, NEFM, NEGR1, NEK11, NEK7,
NELL1, NELL2, NEMF, NEMP2, NEO1, NETO1, NEXMIF, NFASC, NFATC2, NFKBIE, NFXL1, NGDN, NGF, NGLY1, NHERF1, NHLH2, NHS, NIBAN1, NISCH, NKTR, NLGN3, NLN, NMD3, NME6, NME7,
NMI, NMNAT3, NMT1, NMT2, NNMT, NOAZFP, NOL11, NOMO2, NOP2, NOP58, NOS1AP, NOX4, NPAS2, NPAT, NPC1, NPC2, NPDC1, NPEPL1, NPM1, NPNT, NPTX2, NPTXR, NR2E1, NR2F2, NR3C2,
NR4A2, NR4A3, NR5A2, NRAP, NRBP2, NRCAM, NRGN, NRIP1, NRP1, NRP2, NRXN1, NRXN2, NRXN3, NSA2, NSD3, NSF, NSG1, NSMAF, NSMCE1, NSMCE3, NSUN3, NSUN4, NT5C3A, NT5DC1, NT5DC3,
NTN4, NTPCR, NTRK2, NUB1, NUCB2, NUDT18, NUDT19, NUFIP1, NUMA1, NUP133, NUP155, NUP205, NUP210, NUP214, NUP43, NUP85, NUP88, NUP93, NUP98, NUS1, NUTM2A, NVL, NXT2, NYAP1, NYAP2,
NYNRIN, OBI1, OBSCN, OBSL1, OCLN, ODF2, ODR4, OGA, OGFOD1, OIT3, OLFM3, OLFML1, ONECUT2, OPALIN, OPCML, OPLAH, ORAI2, ORC5, OSBPL11, OSBPL6, OSBPL8, OSBPL9, OSER1, OSTF1, OTUB1,
OTUB2, OTUD3, OTUD6B, OTUD7A, OTUD7B, OVOL1, OXCT1, P2RX6, P2RX7, P3R3URF-PIK3R3, P4HTM, PABPC4, PACS1, PACS2, PAGR1, PAICS, PAIP2, PAK1IP1, PAK2, PALM, PALS1, PALS2, PAPSS1, PAPSS2, PAQR3,
PAQR7, PARG, PARP8, PARS2, PATJ, PAWR, PAX9, PC, PCBP1, PCBP2, PCCA, PCDH11X, PCDH17, PCDH19, PCDH7, PCDH8, PCDHA1, PCDHA10, PCDHA11, PCDHA12, PCDHA13, PCDHA2, PCDHA3, PCDHA4, PCDHA5,
PCDHA6, PCDHA7, PCDHA8, PCDHA9, PCDHAC1, PCDHAC2, PCDHB11, PCDHB13, PCDHB2, PCDHB4, PCDHGA1, PCDHGA10, PCDHGA11, PCDHGA12, PCDHGA2, PCDHGA3, PCDHGA4, PCDHGA5, PCDHGA6, PCDHGA7, PCDHGA8, PCDHGA9, PCDHGB1, PCDHGB2, PCDHGB3,
PCDHGB4, PCDHGB5, PCDHGB6, PCDHGB7, PCDHGC3, PCDHGC4, PCDHGC5, PCED1A, PCF11, PCGF1, PCGF5, PCK2, PCLO, PCM1, PCMTD2, PCNT, PCNX1, PCP4, PCSK1N, PCSK2, PCSK9, PCTP, PCYOX1, PCYT2, PDCD10,
PDCD6IP, PDCD7, PDE10A, PDE1B, PDE1C, PDE3A, PDE3B, PDE4D, PDE7A, PDE8A, PDF, PDGFRA, PDHA1, PDHB, PDIA6, PDK1, PDK2, PDK3, PDLIM5, PDPK1, PDPN, PDS5A, PDS5B, PDZD2, PDZD8,
PDZRN3, PEBP1, PEDS1-UBE2V1, PEG3, PELI1, PELI3, PEPD, PEX13, PEX19, PEX5L, PFDN6, PFKM, PGAM5, PGAP6, PGBD1, PGGT1B, PGM2L1, PHACTR1, PHAF1, PHAX, PHB1, PHEX, PHF20, PHF6, PHIP
